lymphoid progenitor cell differentiation
Xenopus laevis, Gene Ontology annotations

The process in which a precursor cell type acquires the specialized features of a lymphoid progenitor cell. Lymphoid progenitor cells include progenitor cells for any of the lymphoid lineages.

Identifier: GO:0002320
Parent terms: is a hematopoietic progenitor cell differentiation
Aspect: biological process
Evidence codes: ISS sequence or structural similarity

Genes annotated directly (1):
- batf.L (basic leucine zipper transcription factor, ATF-like L homeolog): acts upstream of or within, ISS
